Phenotype: decreased tubuloglomerular feedback response
Species: Rattus norvegicus
Database: Rat Genome Database, Mammalian Phenotype annotations
Description: attenuation of the blood flow control mechanism that is operated in the juxtaglomerular apparatus of the kidney and involved in renal autoregulation by limiting changes in the glomerular filtration rate. TGF responds to changes in the concentration of NaCl in the tubular fluid at the level of the macula densa
Identifier: MP:0011296
Synonyms: impaired tubuloglomerular feedback mechanism; reduced TGF response
Parent terms: is a abnormal tubuloglomerular feedback response

Genes whose perturbation gives this phenotype (2):
- Add3 (adducin 3): PMID:32029431
- Shc1 (SHC adaptor protein 1): PMID:27270176
